# TG(22:2(13Z,16Z)/o-18:0/20:5(5Z,8Z,11Z,14Z,17Z))

Organism: Homo sapiens
Source: Harmonizome dataset HMDB Metabolites of Enzymes
Set type: metabolite
Association: protein-metabolite associations by manual literature curation
Measurement: association by literature curation

Genes (34):
- APOA1 (apolipoprotein A1)
- APOA4 (apolipoprotein A4)
- APOA5 (apolipoprotein A5)
- APOB (apolipoprotein B)
- APOC3 (apolipoprotein C3)
- APOE (apolipoprotein E)
- CD36 (CD36 molecule (CD36 blood group))
- CEL (carboxyl ester lipase)
- CES1 (carboxylesterase 1)
- CETP (cholesteryl ester transfer protein)
- CPT1A (carnitine palmitoyltransferase 1A)
- CPT1B (carnitine palmitoyltransferase 1B)
- CPT2 (carnitine palmitoyltransferase 2)
- DGAT1 (diacylglycerol O-acyltransferase 1)
- DGAT2 (diacylglycerol O-acyltransferase 2)
- LIPA (lipase A, lysosomal acid type)
- LIPC (lipase C, hepatic type)
- LIPE (lipase E, hormone sensitive type)
- LIPF (lipase F, gastric type)
- LIPG (lipase G, endothelial type)
- LPL (lipoprotein lipase)
- MGLL (monoglyceride lipase)
- MOGAT1 (monoacylglycerol O-acyltransferase 1)
- MOGAT2 (monoacylglycerol O-acyltransferase 2)
- MOGAT3 (monoacylglycerol O-acyltransferase 3)
- MTTP (microsomal triglyceride transfer protein)
- P4HB (prolyl 4-hydroxylase subunit beta)
- PLB1 (phospholipase B1)
- PNLIP (pancreatic lipase)
- PNLIPRP1 (pancreatic lipase related protein 1)
- PNLIPRP2 (pancreatic lipase related protein 2 (gene/pseudogene))
- PNPLA3 (patatin like domain 3, 1-acylglycerol-3-phosphate O-acyltransferase)
- PNPLA4 (patatin like domain 4, phospholipase and triacylglycerol lipase)
- SLC27A1 (solute carrier family 27 member 1)

Link: http://www.hmdb.ca/metabolites/HMDB54637
